# exit from mitosis

Organism: Danio rerio
Source: ZFIN single-gene phenotypes, by affected structure or process
Aspect: biological process

The cell cycle transition where a cell leaves M phase and enters a new G1 phase. M phase is the part of the mitotic cell cycle during which mitosis and cytokinesis take place.

Genes whose perturbation gives this phenotype (6):
- wdr36 (WD repeat domain 36): (delayed) WT + MO1-wdr36 ZDB-PUB-080515-6
- llgl1 (LLGL scribble cell polarity complex component 1): (decreased occurrence) WT + MO1-llgl1 + MO4-tp53 ZDB-PUB-120702-2
- rb1 (retinoblastoma 1): (delayed) rb1<te226a/te226a> ZDB-PUB-121206-46
- cdh2 (cadherin 2, type 1, N-cadherin (neuronal)): (disrupted) cdh2<rw707/rw707>; rw021Tg ZDB-PUB-100408-18
- pals1a (protein associated with LIN7 1, MAGUK p55 family member a): (disrupted) pals1a<rw464/rw464>; rw021Tg/rw021Tg ZDB-PUB-100408-18
- cetn4 (centrin 4): (delayed) WT + MO4-cetn4 ZDB-PUB-111207-3; (delayed) WT + MO3-cetn4 ZDB-PUB-111207-3

Identifier: GO:0010458
Synonyms: exit from mitotic division; mitotic exit
Parent terms: is a mitotic cell cycle phase transition; part of mitotic nuclear division
